Organism: Homo sapiens
Source: Rat Genome Database disease ontology annotations
Evidence codes: IAGP association of genotype and phenotype

Genes annotated directly (1):
- AIMP1 (aminoacyl tRNA synthetase complex interacting multifunctional protein 1): IAGP from ClinVar; IAGP from OMIM; IAGP from ClinVar PMID:21092922; 4 more

Disease: hypomyelinating leukodystrophy 3
A hypomyelinating leukodystrophy characterized by autosomal recessive inheritance of early infantile onset of global developmental delay, lack of development, lack of speech acquisition, and peripheral spasticity associated with decreased myelination in the central nervous system that has material basis in homozygous mutation in the AIMP1 gene on chromosome 4q24.
Identifier: DOID:0060790
Synonyms: HLD3; leukodystrophy, hypomyelinating, 3; Pelizaeus-Merzbacher-like disease, autosomal recessive, 2; Pelizaeus-Merzbacher-like disease due to AIMP1 mutation; perinatal sudanophilic leukodystrophy
Parent terms: is a autosomal recessive disease; is a hypomyelinating leukodystrophy
